# GM1 gangliosidosis type 1

Organism: Danio rerio
Source: Alliance of Genome Resources disease annotations
Evidence codes: IEA electronic annotation

A GM1 gangliosidosis that is characterized by rapid psychomotor deterioration beginning within 6 months of birth, generalized central nervous system involvement, hepatosplenomegaly, facial dysmorphism, macular cherry-red spots, skeletal dysplasia, and early death.

Associated genes (1):
- glb1 (galactosidase, beta 1): implicated via orthology, IEA based on GLB1 (Hsa)

Identifier: DOID:0080502
Synonyms: generalized GM1 gangliosidosis, infantile form; generalized GM1 gangliosidosis, type 1; generalized GM1 gangliosidosis, type I; GM1G1; GM1-gangliosidoses type I; GM1-gangliosidosis type I
Parent terms: is a heart disease; is a GM1 gangliosidosis
